Organism: Mus musculus
Source: Enrichr library MGI Mammalian Phenotype 2017
Set type: genes associated with a phenotype

Genes (11):
Cpeb1, Emx2, Kiss1r, Lhx1, Lhx9, Mad2l2, Nr5a1, Osr1, Pbx3, Tet1, Wt1

Set: MP:0003578 absent ovary
